Transcription factor: NFXL1 (nuclear transcription factor, X-box binding like 1)
Species: Homo sapiens
Database: ChEA3 tissue library, cervix
Content: genes co-expressed with the factor in samples of this tissue

Co-expressed genes (300):
WDR75, RMP64, AHCTF1, DHX15, LRPPRC, HEATR1, DNA2, POLR1B, XPO4, GTF2H2C_2, ATR, WDR35, NAA25, ANAPC1, PACRGL, KIF21A, SLC25A36, SPIN3, NUP107, XPO1, CAND1, USP24, LARP4, XPO5, ECPAS,
GPAM, RIF1, FANCB, TXNRD3, NF1, UTP20, MLH3, FANCI, IPO11, GFM1, TOPBP1, REV1, DHX36, MCM8, PRMT3, FAN1, NCBP1, UBR3, NOC3L, IQCB1, DNM1L, IARS1, FANCM, ZNF507, ZDBF2,
WAPL, UBA5, LARS1, TAS2R15P, CHUK, RP11-1070B7.3, ALG10B, RBM12, SACS, RAB3GAP2, SLC4A7, DCLRE1A, USP34, ANAPC5, XPOT, VPS13A, WDR36, MGA, PTCD3, PCNX1, GEN1, MATR3, DCAF13P3, FBXL4, USP9X,
PTPN4, SRSF10, NHLRC2, NUP153, BIRC6, UGGT2, TTC19, CTC-455F18.3, SPICE1, TAF1D, DCAF17, ASPM, IREB2, PARPBP, RALGAPB, TAS2R31, PAWR, MSH3, TBC1D31, CREBZF, MON2, PMS1, MDN1, TAF2, TAS2R50,
GAPVD1, POLQ, PRKDC, NAA35, BRCA1, RGPD8, KNTC1, ATAD1, RP11-30L15.4, SREK1, CCDC14, DNAJC10, TAF4B, SENP6, KIAA0753, INVS, TAS2R19, DDX31, POLR3A, PUS7L, AC011330.5, TRAPPC8, MSH6, UMPS, AKAP10,
BTAF1, KCTD9P1, MRE11, MARCHF6, SMARCAD1, C2CD5, YTHDC2, SLC38A1, SHTN1, WDR33, SMG1P2, TARBP1, CTPS1, NUP205, SCO1, TSR1, ATAD2, TASOR2, BRCA2, GCFC2, ZNF451, PHLDB2, RANBP2, ATG2B, AC064850.4,
CEP295, HMGB3P14, RP11-556O9.4, WDR11, TTI1, HECTD1, NUP160, CDCA7, SCML2, POLE2, DMTF1, AP4E1, RP11-578F21.1, KIF23, RBM39, SCML1, ZBTB37, RCOR3, CTPS2, CCNT2, ZNF695, U2SURP, ANAPC4, WEE1, EIF4A2,
RINT1, POLA1, HECTD2, SMCHD1, KLHL15, CEP97, RANBP17, SCAF11, CH17-258A22.4, RYKP1, TAS2R14, KNL1, PRPF39, EXOSC2, GMPS, PDCD2, PRTG, NSMCE4A, GTF3C3, MFN1, RP11-39E3.5, DIP2B, SMC4, RP1-315G1.1, NUDT13,
PTPDC1, LMBR1, INTS4, DDX18P1, OGA, SPG11, TEX10, RP11-107K17.2, ARID2, WDR3, SLC38A2, KANSL2, SLC10A5, CPLANE1, TUT4, TTC14, HSPA8P19, HERC2P9, ZNF770, FAM76B, CEP120, CSPP1, CPSF6, EWSR1, SELENOI,
DDX20, SRSF1, RC3H2, HELLS, USH2A, RP11-56B16.1, DMD, TOP2A, NUP155, TATDN2P2, PRPF40A, MTAP, LSG1, RP4-728D4.3, THADA, MAPK14, CLASP2, TPP2, ZNF195, TRPM7, EXOG, MTHFD1L, UBR1, HNRNPH1, IQGAP1,
CLDN20, ICE2, SNX5, S100PBP, TAS2R3, UTP15, UBR2, ZNF180, RP11-210N13.1, UBR5, TLL1, METTL3, SFPQ, KPNA1, CHD6, SFMBT1, GPHRB, EIF3FP1, ZMYM2, RALGAPA1, PDS5A, RP11-123N4.4, OR7E162P, ANAPC7, CRYZP1,
VPS13C, TAS2R18P, AQP11, RP11-445J14.1, SETD6, PSME4, GDAP2, NOL11, RP11-475E11.2, RP11-564D11.3, ACACA, NIPA1, OTUD3, CEP57, RP11-674I16.2, HMGB3P21, PTCD2, NUP133, PHIP, RBBP4, RP11-737O24.3, RBL1, ATAD5, TRA2B, SMG1P3
